deoxyguanosine catabolic process
Drosophila melanogaster, Gene Ontology annotations

The chemical reactions and pathways resulting in the breakdown of deoxyguanosine, a nucleoside consisting of the base guanine and the sugar deoxyribose.

Identifier: GO:0006161
Synonyms: deoxyguanosine breakdown; deoxyguanosine catabolism; deoxyguanosine degradation
Parent terms: is a 2'-deoxyribonucleoside catabolic process; is a purine deoxyribonucleoside catabolic process
Aspect: biological process
Evidence codes: IBA biological aspect of ancestor

Genes annotated directly (2):
- CG16758 (uncharacterized protein): involved in, IBA
- CG18128 (uncharacterized protein): involved in, IBA
